spermatogenic failure 51
Homo sapiens, Alliance of Genome Resources disease annotations

A spermatogenic failure characterized by severe asthenoteratozoospermia with multiple morphologic abnormalities of the flagella resulting in reduced to absent motility that has material basis in homozygous or compound heterozygous mutation in the CFAP91 gene on chromosome 3q13.33.

Identifier: DOID:0112273
Synonyms: CFAP91-related condition; SPGF51
Parent terms: is a autosomal recessive disease; is a spermatogenic failure
Evidence codes: IAGP association of genotype and phenotype

Associated genes (1):
- CFAP91 (cilia and flagella associated protein 91): implicated, IAGP
